Organism: Homo sapiens
Source: miEAA, MNDR precursor

microRNAs (488):
hsa-let-7a-1 hsa-let-7a-2 hsa-let-7a-3 hsa-let-7b hsa-let-7c hsa-let-7d hsa-let-7e hsa-let-7f-2 hsa-let-7g hsa-let-7i hsa-mir-1-1 hsa-mir-1-2 hsa-mir-100 hsa-mir-101-1 hsa-mir-101-2 hsa-mir-103a-1 hsa-mir-103a-2 hsa-mir-103b-1 hsa-mir-103b-2 hsa-mir-105-2 hsa-mir-106a hsa-mir-106b hsa-mir-107 hsa-mir-10a hsa-mir-10b
hsa-mir-1178 hsa-mir-1180 hsa-mir-1183 hsa-mir-1202 hsa-mir-1207 hsa-mir-122 hsa-mir-1224 hsa-mir-1227 hsa-mir-1228 hsa-mir-1229 hsa-mir-1231 hsa-mir-1233-1 hsa-mir-1233-2 hsa-mir-1234 hsa-mir-1236 hsa-mir-124-1 hsa-mir-124-2 hsa-mir-124-3 hsa-mir-1245a hsa-mir-1245b hsa-mir-1247 hsa-mir-1249 hsa-mir-1256 hsa-mir-1258 hsa-mir-125a
hsa-mir-125b-1 hsa-mir-125b-2 hsa-mir-126 hsa-mir-1266 hsa-mir-127 hsa-mir-1271 hsa-mir-1273c hsa-mir-128-1 hsa-mir-128-2 hsa-mir-1285-1 hsa-mir-1285-2 hsa-mir-1287 hsa-mir-129-1 hsa-mir-129-2 hsa-mir-1290 hsa-mir-1292 hsa-mir-1293 hsa-mir-1296 hsa-mir-1301 hsa-mir-1302-1 hsa-mir-1302-2 hsa-mir-1302-3 hsa-mir-1302-4 hsa-mir-1302-5 hsa-mir-1302-6
hsa-mir-1302-7 hsa-mir-1302-8 hsa-mir-1304 hsa-mir-1305 hsa-mir-1306 hsa-mir-1307 hsa-mir-130a hsa-mir-130b hsa-mir-132 hsa-mir-1322 hsa-mir-1323 hsa-mir-133a-1 hsa-mir-133a-2 hsa-mir-134 hsa-mir-135a-2 hsa-mir-135b hsa-mir-136 hsa-mir-137 hsa-mir-138-2 hsa-mir-139 hsa-mir-140 hsa-mir-141 hsa-mir-142 hsa-mir-143 hsa-mir-144
hsa-mir-145 hsa-mir-1469 hsa-mir-146a hsa-mir-146b hsa-mir-1471 hsa-mir-147b hsa-mir-148a hsa-mir-148b hsa-mir-149 hsa-mir-150 hsa-mir-151a hsa-mir-152 hsa-mir-153-1 hsa-mir-153-2 hsa-mir-154 hsa-mir-155 hsa-mir-15a hsa-mir-15b hsa-mir-16-1 hsa-mir-16-2 hsa-mir-17 hsa-mir-181a-2 hsa-mir-181b-1 hsa-mir-181b-2 hsa-mir-181c
hsa-mir-181d hsa-mir-182 hsa-mir-183 hsa-mir-185 hsa-mir-186 hsa-mir-187 hsa-mir-188 hsa-mir-18a hsa-mir-18b hsa-mir-1909 hsa-mir-190a hsa-mir-191 hsa-mir-1915 hsa-mir-192 hsa-mir-193a hsa-mir-193b hsa-mir-194-2 hsa-mir-195 hsa-mir-196a-1 hsa-mir-196a-2 hsa-mir-196b hsa-mir-197 hsa-mir-199a-2 hsa-mir-199b hsa-mir-19a
hsa-mir-19b-1 hsa-mir-19b-2 hsa-mir-200a hsa-mir-200b hsa-mir-200c hsa-mir-202 hsa-mir-204 hsa-mir-205 hsa-mir-206 hsa-mir-208a hsa-mir-208b hsa-mir-20a hsa-mir-20b hsa-mir-21 hsa-mir-210 hsa-mir-211 hsa-mir-212 hsa-mir-214 hsa-mir-215 hsa-mir-216b hsa-mir-217 hsa-mir-218-1 hsa-mir-218-2 hsa-mir-22 hsa-mir-221
hsa-mir-222 hsa-mir-223 hsa-mir-224 hsa-mir-2355 hsa-mir-23a hsa-mir-23b hsa-mir-24-1 hsa-mir-24-2 hsa-mir-25 hsa-mir-26a-1 hsa-mir-26a-2 hsa-mir-26b hsa-mir-27a hsa-mir-27b hsa-mir-28 hsa-mir-2861 hsa-mir-296 hsa-mir-299 hsa-mir-29a hsa-mir-29b-1 hsa-mir-29b-2 hsa-mir-29c hsa-mir-301a hsa-mir-301b hsa-mir-302a
hsa-mir-302b hsa-mir-302c hsa-mir-302d hsa-mir-302f hsa-mir-3065 hsa-mir-30a hsa-mir-30b hsa-mir-30c-2 hsa-mir-30d hsa-mir-30e hsa-mir-31 hsa-mir-3130-1 hsa-mir-3130-2 hsa-mir-3148 hsa-mir-3151 hsa-mir-3179-1 hsa-mir-3179-2 hsa-mir-3179-3 hsa-mir-3186 hsa-mir-32 hsa-mir-3200 hsa-mir-320a hsa-mir-320b-1 hsa-mir-320b-2 hsa-mir-320c-1
hsa-mir-320c-2 hsa-mir-320d-1 hsa-mir-320d-2 hsa-mir-323a hsa-mir-323b hsa-mir-324 hsa-mir-325 hsa-mir-328 hsa-mir-329-1 hsa-mir-329-2 hsa-mir-330 hsa-mir-331 hsa-mir-335 hsa-mir-337 hsa-mir-338 hsa-mir-339 hsa-mir-33a hsa-mir-33b hsa-mir-340 hsa-mir-342 hsa-mir-345 hsa-mir-34a hsa-mir-34b hsa-mir-34c hsa-mir-361
hsa-mir-362 hsa-mir-3622b hsa-mir-363 hsa-mir-365a hsa-mir-365b hsa-mir-367 hsa-mir-369 hsa-mir-370 hsa-mir-372 hsa-mir-373 hsa-mir-374a hsa-mir-374b hsa-mir-375 hsa-mir-376a-1 hsa-mir-376a-2 hsa-mir-376b hsa-mir-376c hsa-mir-377 hsa-mir-378a hsa-mir-378b hsa-mir-378d-1 hsa-mir-378d-2 hsa-mir-379 hsa-mir-381 hsa-mir-382
hsa-mir-383 hsa-mir-3940 hsa-mir-409 hsa-mir-410 hsa-mir-411 hsa-mir-412 hsa-mir-422a hsa-mir-423 hsa-mir-424 hsa-mir-425 hsa-mir-4257 hsa-mir-431 hsa-mir-432 hsa-mir-433 hsa-mir-4467 hsa-mir-449b hsa-mir-449c hsa-mir-450a-1 hsa-mir-450a-2 hsa-mir-450b hsa-mir-451b hsa-mir-452 hsa-mir-454 hsa-mir-455 hsa-mir-483
hsa-mir-485 hsa-mir-487a hsa-mir-487b hsa-mir-488 hsa-mir-489 hsa-mir-490 hsa-mir-491 hsa-mir-492 hsa-mir-493 hsa-mir-494 hsa-mir-495 hsa-mir-497 hsa-mir-498 hsa-mir-499a hsa-mir-499b hsa-mir-500a hsa-mir-500b hsa-mir-501 hsa-mir-5010 hsa-mir-502 hsa-mir-503 hsa-mir-504 hsa-mir-505 hsa-mir-506 hsa-mir-507
hsa-mir-508 hsa-mir-509-1 hsa-mir-509-2 hsa-mir-509-3 hsa-mir-510 hsa-mir-511 hsa-mir-512-1 hsa-mir-512-2 hsa-mir-513a-1 hsa-mir-513a-2 hsa-mir-513b hsa-mir-513c hsa-mir-514a-1 hsa-mir-514a-2 hsa-mir-514a-3 hsa-mir-515-1 hsa-mir-515-2 hsa-mir-516a-1 hsa-mir-516a-2 hsa-mir-516b-1 hsa-mir-516b-2 hsa-mir-517a hsa-mir-517b hsa-mir-517c hsa-mir-518a-1
hsa-mir-518a-2 hsa-mir-518c hsa-mir-518e hsa-mir-518f hsa-mir-519a-1 hsa-mir-519a-2 hsa-mir-519b hsa-mir-519c hsa-mir-519d hsa-mir-519e hsa-mir-520a hsa-mir-520b hsa-mir-520c hsa-mir-520d hsa-mir-520e hsa-mir-520f hsa-mir-520g hsa-mir-520h hsa-mir-521-1 hsa-mir-521-2 hsa-mir-522 hsa-mir-523 hsa-mir-524 hsa-mir-525 hsa-mir-526a-2
hsa-mir-526b hsa-mir-532 hsa-mir-539 hsa-mir-542 hsa-mir-544a hsa-mir-544b hsa-mir-545 hsa-mir-548a-1 hsa-mir-548a-2 hsa-mir-548a-3 hsa-mir-548b hsa-mir-548c hsa-mir-548d-1 hsa-mir-548d-2 hsa-mir-548j hsa-mir-550a-1 hsa-mir-550a-2 hsa-mir-550a-3 hsa-mir-550b-1 hsa-mir-550b-2 hsa-mir-551a hsa-mir-551b hsa-mir-552 hsa-mir-561 hsa-mir-567
hsa-mir-569 hsa-mir-570 hsa-mir-571 hsa-mir-574 hsa-mir-576 hsa-mir-579 hsa-mir-582 hsa-mir-584 hsa-mir-589 hsa-mir-590 hsa-mir-593 hsa-mir-595 hsa-mir-596 hsa-mir-598 hsa-mir-599 hsa-mir-600 hsa-mir-602 hsa-mir-605 hsa-mir-610 hsa-mir-614 hsa-mir-615 hsa-mir-616 hsa-mir-619 hsa-mir-621 hsa-mir-622
hsa-mir-624 hsa-mir-625 hsa-mir-627 hsa-mir-628 hsa-mir-629 hsa-mir-630 hsa-mir-632 hsa-mir-635 hsa-mir-636 hsa-mir-640 hsa-mir-642a hsa-mir-642b hsa-mir-646 hsa-mir-648 hsa-mir-650 hsa-mir-652 hsa-mir-653 hsa-mir-654 hsa-mir-655 hsa-mir-657 hsa-mir-658 hsa-mir-659 hsa-mir-660 hsa-mir-661 hsa-mir-662
hsa-mir-663b hsa-mir-668 hsa-mir-671 hsa-mir-675 hsa-mir-7-1 hsa-mir-7-2 hsa-mir-7-3 hsa-mir-708 hsa-mir-711 hsa-mir-718 hsa-mir-744 hsa-mir-758 hsa-mir-766 hsa-mir-767 hsa-mir-769 hsa-mir-873 hsa-mir-874 hsa-mir-885 hsa-mir-887 hsa-mir-9-1 hsa-mir-9-2 hsa-mir-9-3 hsa-mir-922 hsa-mir-92a-2 hsa-mir-92b
hsa-mir-93 hsa-mir-933 hsa-mir-938 hsa-mir-941-1 hsa-mir-941-3 hsa-mir-941-4 hsa-mir-942 hsa-mir-944 hsa-mir-95 hsa-mir-96 hsa-mir-98 hsa-mir-99a hsa-mir-99b

microRNA set: Alzheimer disease
